microRNA set: GO0060528 secretory columnal luminar epithelial cell differentiation involved in prostate glandular acinus development
Species: Rattus norvegicus
Database: miEAA, miRWalk GO mature

microRNAs (3):
- rno-miR-27a-3p
- rno-miR-27b-3p
- rno-miR-34a-5p
